Organism: Homo sapiens
Source: Harmonizome dataset DisGeNET Gene-Disease Associations
Set type: disease
Association: gene-disease associations curated from genetic association studies
Measurement: genetic association by data aggregation from genome-wide association and other genetic association studies

Genes (119):
LIMS4 PROM1 DAB2 FSHR HSPA1B ARAP1 ASNS PADI4 PRAME VEGFA DHCR24 CA2 NR5A2 CYP19A1 SIRT1 CEACAM7 BRCA2 PSMD9 ALB VHL CEACAM3 CCR9 MAGEA3 PDCD5 ALK
GALNT6 DDIT4 BRCA1 NCAM1 PAX8 DCTN6 CALB2 TP53 KRAS BCL2 PDCD4 NTRK3 HSPA2 EPHB3 CTNNB1 GPX3 ERBB2 POLH HSPA1A KIT LPAR3 AHR SCO2 IGF2 LIAT1
KRT20 APOA1 MBD2 IFI27 CD274 RASSF1 NEURL1 HDAC7 SLC22A16 AQP1 CDK2 SPP1 UBE2C HNF1B AMH MAGED4B CLDN3 CD82 SRA1 MAGEA1 LIMS3 AKT1 PGR NEU1 LIMS2
MAP2K7 EGF TMED7-TICAM2 PSD4 AR MLH1 EPHA1 PSG2 BRAF SLC25A20 HDAC1 AQP5 MUC2 ABCA4 TYMP P2RX5 EGFR NME1 FBXW7 PTEN SYP MGMT MAGED4 PPP2R1A CCL25
MUC5AC TNXB ZNRD2 GATA6 BMAL1 CEACAM5 TICAM2 SOX7 MUC16 PTGS2 FLNA SHBG SPARC TUBB3 TMED7 CLDN4 ETV6 CDKN2A ESR1

Gene set: Cystadenocarcinoma
An adenocarcinoma that derives_from epithelial cells originating in glandular tissue, in which cystic accumulations of retained secretions are formed. (Human Disease Ontology, DOID_3111)
Link: https://www.disgenet.org/browser/0/1/0/C0206699
